Organism: Drosophila melanogaster
Source: Alliance of Genome Resources disease annotations
Evidence codes: IEA electronic annotation

Associated genes (1):
- Ras85D (Ras oncogene at 85D): implicated via orthology, IEA based on NRAS (Hsa)

Disease: autoimmune lymphoproliferative syndrome type 4
An autoimmune lymphoproliferative syndrome that has material basis in somatic mutation in the NRAS gene or the KRAS gene on chromosome 12p12.
Identifier: DOID:0110117
Synonyms: ALPS4; ALPS type 4; ALPS type IV; autoimmune lymphoproliferative syndrome type IV; RALD; RAS-associated autoimmune leukoproliferative disease
Parent terms: is a autosomal dominant disease; is a autoimmune lymphoproliferative syndrome
